microRNA set: distal tubule development (GO:0072017)
Species: Homo sapiens
Database: miEAA, GO Annotations indirect mature

microRNAs (37):
- hsa-miR-128-1-5p
- hsa-miR-128-2-5p
- hsa-miR-181d-3p
- hsa-miR-1909-3p
- hsa-miR-1976
- hsa-miR-221-5p
- hsa-miR-30a-3p
- hsa-miR-30d-3p
- hsa-miR-30e-3p
- hsa-miR-3175
- hsa-miR-3189-5p
- hsa-miR-335-5p
- hsa-miR-4276
- hsa-miR-4302
- hsa-miR-4632-3p
- hsa-miR-4723-5p
- hsa-miR-558
- hsa-miR-5698
- hsa-miR-6132
- hsa-miR-6499-5p
- hsa-miR-6722-3p
- hsa-miR-6731-5p
- hsa-miR-6733-3p
- hsa-miR-6777-3p
- hsa-miR-6781-5p
- hsa-miR-6795-5p
- hsa-miR-6836-5p
- hsa-miR-6843-3p
- hsa-miR-6845-3p
- hsa-miR-6848-3p
- hsa-miR-6870-5p
- hsa-miR-6887-5p
- hsa-miR-6895-3p
- hsa-miR-7111-5p
- hsa-miR-8073
- hsa-miR-8085
- hsa-miR-885-5p
